Organism: Danio rerio
Source: FishEnrichr library Anatomy GeneRIF
Set type: genes linked to the term through PubMed papers that mention both

Genes (23):
- dtnba (dystrobrevin, beta a)
- ndr1 (nodal-related 1)
- mustn1a (musculoskeletal, embryonic nuclear protein 1a)
- ctcf (CCCTC-binding factor (zinc finger protein))
- mustn1b (musculoskeletal, embryonic nuclear protein 1b)
- dmd (dystrophin)
- ifitm5 (interferon induced transmembrane protein 5)
- pax9 (paired box 9)
- ttpa (tocopherol (alpha) transfer protein)
- parp3 (poly (ADP-ribose) polymerase family, member 3)
- klf8 (KLF transcription factor 8)
- 192346
- pax1b (paired box 1b)
- enpp2 (ectonucleotide pyrophosphatase/phosphodiesterase 2)
- cdx4 (caudal type homeobox 4)
- foxj1a (forkhead box J1a)
- gdf3 (growth differentiation factor 3)
- vox (ventral homeobox)
- her12 (hairy-related 12)
- runx1 (RUNX family transcription factor 1)
- ifitm1 (interferon induced transmembrane protein 1)
- cldn5a (claudin 5a)
- spaw (southpaw)

Set: tail bud
